Organism: Homo sapiens
Source: Rat Genome Database disease ontology annotations
Evidence codes: ISO sequence orthology

Genes annotated directly (2):
- MPO (myeloperoxidase): severity, ISO PMID:12085336
- TNF (tumor necrosis factor): ISO PMID:11562071

Disease: Systemic Candidiasis
Identifier: DOID:9005254
Synonyms: Systemic candida infections
Parent terms: is a systemic mycosis; is a candidiasis
